Phenotype: Hypoargininemia
Species: Homo sapiens
Database: Human Phenotype Ontology gene annotations
Description: The concentration of arginine in the blood circulation is below the lower limit of normal.
Identifier: HP:0005961
Synonyms: Decreased arginine concentration; Decreased arginine level; Decreased arginine level in blood; Low blood arginine levels; Reduced arginine concentration; Reduced arginine level
Parent terms: is a Abnormal circulating arginine concentration

Genes with this phenotype in their diseases (8):
- ALDH18A1 (aldehyde dehydrogenase 18 family member A1): ALDH18A1-related de Barsy syndrome (OMIM:219150, 2/6)
- ASL (argininosuccinate lyase): Argininosuccinic aciduria (ORPHA:23, very frequent); argininosuccinic aciduria (OMIM:207900)
- ASS1 (argininosuccinate synthase 1): citrullinemia type I (OMIM:215700)
- ATP5F1A (ATP synthase F1 subunit alpha): mitochondrial complex V (ATP synthase) deficiency, nuclear type 4A (OMIM:620358, 2/3)
- CA5A (carbonic anhydrase 5A): hyperammonemic encephalopathy due to carbonic anhydrase VA deficiency (OMIM:615751, 1/3)
- CPS1 (carbamoyl-phosphate synthase 1): Carbamoyl-phosphate synthetase 1 deficiency (ORPHA:147, very frequent); carbamoyl phosphate synthetase I deficiency disease (OMIM:237300)
- OTC (ornithine transcarbamylase): Ornithine transcarbamylase deficiency (ORPHA:664, frequent)
- PNPO (pyridoxamine 5'-phosphate oxidase): Pyridoxamine-5-phosphate deficiency-developmental and epileptic encephalopathy (ORPHA:79096, frequent)
